Gene set: NDUFAF4
Species: Homo sapiens
Database: Harmonizome dataset Pathway Commons Protein-Protein Interactions
Description: NADH dehydrogenase (ubiquinone) complex I, assembly factor 4. NADH:ubiquinone oxidoreductase (complex I) catalyzes the transfer of electrons from NADH to ubiquinone (coenzyme Q) in the first step of the mitochondrial respiratory chain, resulting in the translocation of protons across the inner mitochondrial membrane. This gene encodes a complex I assembly factor. Mutations in this gene are a cause of mitochondrial complex I deficiency. [provided by RefSeq, Oct 2009] (NCBI Entrez Gene Database, 29078)
Link: http://www.ncbi.nlm.nih.gov/gene/29078
Set type: interacting protein
Association: protein-protein associations from low-throughput or high-throughput protein-protein interaction data
Measurement: association by data aggregation

Genes (313):
GCN1, PCBP2, XPO5, IMMT, HSD17B12, UBC, RPN2, TAGLN2, IGF2BP3, ALYREF, SKP1, HNRNPD, SV2A, ESYT2, GIGYF1, RPL36, RPL13, ELOC, KPNB1, TIMM23, TMEM33, RAB21, RPL27, GTF3C3, RPL7,
TUBB3, MLF2, BAG2, BSG, YWHAE, CHCHD6, SLC16A1, CCDC47, NUCLEOLIN, PPP2R1B, TOMM22, TXN, RPL22, BAX, RPL18, RAB5C, CCDC85C, SYNGR1, CPT2, HNRNPDL, SRPRB, ZNG1F, SEC61A1, NRF1, SLC25A11,
SLC25A12, SLC25A6, COX5A, RPLP1, YBX1, RPL26, CSE1L, RPLP2, XPO1, RPSA, TARS2, ATP1B3, VIM, TUBB2A, PCBP1, DNAJA2, PSMD2, PHB2, ATXN2L, COX4I1, ZMPSTE24, CHCHD3, SEC22B, SLC25A4, ATP2A2,
CCT5, PGRMC2, FAM162A, SRSF2, STAT3, CYB5B, EIF4A1, PPP2CB, NAP1L1, HSPBP1, C1QBP, SSR1, RAB10, LAMP1, POLR2H, ARCN1, PSMD6, XPOT, RPS6, TUBB6, EEF1G, RCN2, SDHA, UFL1, STAT2,
TMED2, STIP1, TFRC, RPL4, RUVBL1, SLC25A3, FANCD2, TUBB, NDUFA8, NIPSNAP1, HACD3, GTF3C5, ALG1, RPN1, GID8, DHCR7, EMD, LMAN1, TMEM109, HNRNPM, NDUFS7, PPP6C, UQCRC2, RPL29, EEF1B2,
HSP90AA1, ATP5F1C, SLC1A5, IARS1, VAMP3, TRIM28, RPS28, SFXN1, EPRS1, RFT1, SERBP1, NDUFS3, DNAJC11, KPNA2, TUBB4A, TNPO2, ABHD12, BCAP31, RPL3, FANCI, DHX9, ATP5F1A, VAPA, ACTB, HNRNPK,
RPL21, RAB7A, CDIPT, MMS19, FAM186B, XRCC5, ATP5PO, PHB1, AIFM1, ATXN10, ATP5PD, RPL17, HADHA, RPL19, ACOT8, RPL15, SYNJ2BP, DHRS7, ACIN1, ATP5PB, NUP205, PNKD, PPP2R5C, MTA2, KRTCAP2,
MLLT11, HSPA6, RANBP1, ASPH, SSR3, SLC25A10, NDUFA5, HM13, USP7, CALM1, CLPB, FKBP8, HADHB, EIF2S1, NDUFA13, RPL8, IRS4, AFG3L2, ST13, DAD1, CHCHD4, RAB6A, RPS4X, STUB1, VDAC1,
ELOB, OSBPL8, LMAN2, COX6C, DNAJA1, PCYOX1, RAD23A, TIMM10, IRAK1, NDUFS2, STOML2, SACM1L, TMED10, ATP5F1D, BZW1, PRKDC, SEC61B, SDF4, COXFA4, GNB3, NDUFAF3, CCT7, SCO2, PTRH2, TOMM70,
TMX1, CLPP, LETM1, SPTLC1, PPP2R1A, AUP1, TNS2, ARL8A, ATP5PF, CEPT1, EEF2, CANX, RPS27, ERLIN2, EPHX1, YWHAZ, VDAC2, IMPDH2, ATP1A1, TNPO3, TM9SF2, RPL23A, PARP1, ATP5MF, CLTA,
PHGDH, PGRMC1, PABPC1, SLC25A1, RANBP9, CHP1, HSP90AB1, ONECUT1, SLC25A5, RBBP4, DNAJC7, POLDIP2, CCDC124, CLPX, SSR4, TECR, RPL5, RAB1B, COX17, AURKB, DPM1, TUBB4B, MARS1, RPL6, M6PR,
SMC4, MAIP1, RPS14, DHRS7B, UBE2C, RPL23, RAB11A, ATP5MG, RAB14, TIMM50, RPS3A, SNRPF, SCAMP3, PCNA, CCT2, ATP5MK, YWHAB, DNAJA4, CYB5R3, SLC3A2, ECPAS, DHX15, TMEM205, MAD2L1, SLC37A4,
HNRNPF, SLC25A13, LYPLAL1, UQCRC1, C3, NOMO3, VAT1, LRPPRC, RPL12, TTC1, RPL35, SLC25A18, RUVBL2
